Organism: Mus musculus
Source: Mouse Genome Informatics, Mammalian Phenotype annotations of single-gene genotypes

Genes whose perturbation gives this phenotype (1):
- Stim1 (stromal interaction molecule 1): Stim1<tm1.1Pg>/Stim1<+> PMID:31666234

Further genes annotated to more specific terms (66):
Adcy1, Agl, Ano5, Ap4e1, Asah1, Ascl5, Barx2, Bbs4, Birc6, C1qtnf3, Capn3, Cav3, Cd300ld2, Col4a1, Cst6, Cul9, Dhtkd1, Dmd, Dysf, Epb41, Epc1, Fcgr3, Fcrl2, Fkrp, Gbe1,
Ghr, Ighmbp2, Immt, Irf6, Itga7, Large1, Lmna, Lrig3, Lrrk1, Mpv17, Mxra7, Niban1, Nos3, Pcmt1, Pdia4, Pitpnc1, Prkaa2, Ptprm, Rnf168, Rnf208, Romo1, Rps2, Sbsn, Sgca, Sgcd,
Sgcg, Sirt3, Slc28a3, Slc38a7, Sptbn2, Stmn2, Sync, Tcf20, Tmem41b, Trim29, Trp53, Trpm1, Trub1, Ubxn10, Zdhhc13, Zmpste24

Phenotype: abnormal circulating creatine kinase level
any anomaly in the concentration in the blood of an enzyme that catalyzes the reversible transfer of creatine to phosphocreatine
Identifier: MP:0010089
Synonyms: abnormal circulating CK level; abnormal circulating CPK level; abnormal circulating creatine phosphokinase level; abnormal circulating creatinine kinase level; abnormal circulating phospho-creatine kinase level
Parent terms: is a abnormal circulating enzyme level; is a abnormal creatine kinase level
Child terms with annotated genes: increased circulating creatine kinase level (63); decreased circulating creatine kinase level (4)
